Organism: Canis lupus familiaris
Source: Gene Ontology annotations
Aspect: molecular function
Evidence codes: IEA electronic annotation

Genes annotated directly (3):
- GUCA1C: enables, IEA
- GUCA1B: enables, IEA
- GUCA1A: enables, IEA

Further genes annotated to more specific terms (4):
GUCA2B, GUCA2A, NHERF4, NCS1

GO term: guanylate cyclase regulator activity
Modulates the activity of guanylate cyclase.
Identifier: GO:0030249
Parent terms: is a cyclase regulator activity
Child terms with annotated genes: guanylate cyclase activator activity (6); guanylate cyclase inhibitor activity (1)
